Organism: Homo sapiens
Source: Enrichr library PheWeb 2019
Set type: genes mapped to variants associated with a trait
Resource: http://pheweb.sph.umich.edu/

Genes (24):
API5 EFCAB8 CADPS SOHLH2 KCND2 SUN5 IL5RA PF4 UNC13C LYSMD4 CCDC169-SOHLH2 ADA2 ILRUN ESRRG TTC39B POFUT2 EFR3A B4GALNT4 DDOST DCLK1 RP11-521M14.2 CXCL1 SPANXN3 PMAIP1

Set: Stricture/obstruction of ureter
